Gene set: IM-95M
Species: Homo sapiens
Database: Harmonizome dataset Klijn et al., Nat. Biotechnol., 2015 Cell Line Gene Mutation Profiles
Description: cell line derived from stomach (Klijn et al., Nat. Biotechnol., 2015)
Set type: cell line
Association: gene-cell line associations by mutation of gene in cell line
Measurement: single nucleotide polymorphism by microarray

Genes (618):
MCM4, MMP28, ZDHHC5, ARRDC4, IFIH1, SHANK2, UPF2, CCDC112, LTBR, RPL11, NLGN2, EXOC6B, ZNF354A, RACGAP1, WBP2, DLC1, PIAS3, DENND10, CCT3, AGAP3, TOR2A, CCDC88C, RCOR2, VASP, LRP1,
ICE1, TSC1, MAPK3, EIF2B3, ERCC5, NCMAP, NTN4, GIGYF1, TNRC6A, ZFP64, SLC25A38, WNK1, RHOA, PPIG, CEP68, ARID4B, IKBKB, BRWD3, RELA, MARCHF8, RECQL4, ZFP3, HECTD3, ESPL1, MGME1,
ASB6, RASSF7, GTPBP1, YTHDF3, MSS51, CACNB3, PTPDC1, SYNJ1, BAHD1, EXOSC6, VRK1, MAPK8IP2, LCAT, ZNF496, ZNF462, MCM2, GALE, TRIP13, DFFA, MTFR2, YARS2, TNFAIP8, ABTB3, RUBCN, ABCC5,
CEP120, BORCS6, C5, MARF1, FARSA, ZFYVE28, CCN1, PUF60, REXO1, NFE2L1, TCOF1, AMMECR1, TMEM87B, BCOR, WTAP, COIL, IKZF4, RFT1, BLTP1, MSH5, SNAPC3, UBXN6, PPCS, AMOTL2, PROSER3,
DPYSL2, CEP170B, SMG1, TMEM248, TNK2, CRCP, CCNI, ELP1, GGT6, MCM6, DGCR2, ZNF226, ARFGEF3, USP38, WDR74, PTPRK, ORC6, USO1, PALLD, PCSK7, CADPS2, IL17RC, PIP5K1C, ZBTB2, EDRF1,
KIAA0586, SNX1, C2CD4B, OTX1, PNPLA6, BRD10, COL3A1, TRAF3, RPAP1, DIP2A, IRF3, NFX1, TRIM5, OGFR, SPTBN2, CDC34, PLA2G4A, MFHAS1, CNOT12, CLK3, GALNT18, TSSK6, CARM1, SLC44A3, DTWD2,
THEM5, SEC23A, PKN3, PDCD10, CCDC183, HIVEP1, PTPN2, BBS7, COBL, TRNT1, ATAD5, SCRIB, TESK1, BRPF1, DDX31, WDR62, NDUFS7, DNAJC13, ATP13A3, RANBP10, RETREG1, C11orf24, COPS5, LGR4, TTLL5,
C20orf96, RGMB, ATE1, BIRC6, CRYBG3, SACK1H, PIK3R2, SEPTIN10, IDUA, FOXK1, MGAT5, GLIS3, CDKL5, ZSCAN30, ACSM3, ICA1, FUBP1, BAZ1B, CLINT1, WDR11, GTF2F1, VTA1, TNFAIP3, MAGI1, APAF1,
ADCY6, PCNX3, CLSTN3, KMT2B, LDLRAD3, PLEKHH1, LOC401052, STRBP, ERAL1, NDUFAF7, ZDHHC8, DLG1, OPA3, VCP, DPF3, CNTNAP1, GET4, PIWIL4, DNTTIP2, PTPRG, PHAX, FAM222B, GATA6, MACIR, PTGFRN,
FASTK, SERPINH1, MYO9B, PEX14, PAN2, MEGF8, NTAN1, DTNBP1, THYN1, MIB2, PLPP5, UNC13B, ZNF500, SETD2, SLC15A3, IKBIP, TMEM205, IRF2BP2, LAMA5, NUCB1, GMPS, TRIM11, VPS25, CUL7, SLC20A2,
NUF2, ARHGAP45, PARP16, UBR5, AFG3L2, PRKCD, ZDHHC11, FIG4, ZFYVE26, RNF138, DNHD1, RSPH1, DTX2, POM121, TLNRD1, HEATR5A, MACF1, RUNX1, EGFL7, WARS1, BCAT1, SLC12A4, KIF18A, NFIX, NUP107,
SPEN, ACSL1, KNTC1, PAGE2, SHB, AXIN1, KIF13A, ASAH1, GPR3, SLC37A1, WASHC5, PFDN6, URGCP, YES1, MARVELD3, DYNC2LI1, MAP4K5, TAF3, ALOX5, SH3BP5, ZNF837, PTPN23, SETMAR, THNSL1, UPK3B,
BBS9, SLC71A2, MTMR9, PARP2, ZNF697, USP31, LAMP1, MAPK8IP3, CCDC92, REPS2, PTS, ZHX1, ZNF10, AKAP1, PITPNM2, MAN1A2, CORO7, ZNF16, IBTK, HERC1, HOXA6, GSE1, RAD54L2, PKP3, THSD1,
ZBTB33, UBE2Z, KBTBD7, PLCB3, KANSL1L, KDF1, ZNF839, SPRY1, BAAT, HIPK1, RNF10, ABL1, PVRIG, ZDHHC23, THADA, IQGAP3, ITPR2, ANK1, KBTBD11, PLEC, AHNAK, GPR153, RTKN2, CDC42BPG, ZNF48,
TMEM70, FAM50A, TNS3, IFIT1, AGRN, AMIGO3, IQCE, IDH2, BTN3A2, STIMATE, MRTFB, KAT8, VIPR1, DSP, BIVM-ERCC5, AP1M2, TRMT9B, LMF2, ARHGEF17, LPCAT3, PILRA, SLC61A1, QSOX1, VPS13A, HDAC5,
SSC4D, SGSM2, SZT2, ZNF181, ZNF236, CKAP5, ASF1B, RPGRIP1L, TMTC3, PPP3CB, RAPGEF6, ARHGAP8, MCUR1, NUP62, FIP1L1, KANSL1, TKFC, EPG5, KANK1, TINF2, CABIN1, RAD21, SSTR5, VDR, GFM1,
TNFSF10, FLNB, TOR4A, TRRAP, ACSS2, FBXO8, ZNF250, USP15, ECSIT, YEATS2, EP400, TMEM184B, ARMC7, SLC39A3, PRRC2B, GALNT7, ZDHHC6, EIF3I, SLC7A5, GGA1, WDR18, ERAP1, CYBA, PIK3CA, CUL4B,
SLC26A1, ST14, TBX20, PTPRB, TMEM132B, FKRP, USP34, ZFTA, ITPKA, AGER, WDR46, POLR3C, ADGRL1, ALPI, CHMP7, RPS6KB2, ATG5, MUC20, CITED1, BCAM, ZNF574, TLR3, MIEF2, SACS, CORO1B,
PLD6, PPAN-P2RY11, FOXN2, RFC2, HDAC4, SENP5, CDK18, SPTAN1, STIMATE-MUSTN1, JMJD1C, OSBP, UBTF, BIRC2, MAP4K3, FNBP1L, DEPDC5, CDK5RAP1, DMC1, EPM2A, COMMD5, ZMYND8, ZNF428, DYNC1H1, WDR91, USP39,
CCAR2, EPHA2, SH3TC2, FRY, ZNHIT1, SOS2, PDF, BCKDK, MCOLN1, DHRS1, INSIG2, ABTB2, TUT1, SCAP, FBXW7, QPCTL, CHD2, TBC1D31, GDPD1, THAP1, JAG1, NRDC, N4BP2L2, RASA3, MLX,
SCAND1, ARMC8, FHAD1, BCAN, SMAD4, RAB6D, CORO7-PAM16, CXXC1, PITX1, EZH1, MSLN, MAN2C1, BRF2, PPOX, REPIN1, MORN1, IQCC, NFATC3, BICRA, ZC3H4, ZC3H13, BMP2K, TNFRSF1A, AARD, TRIB2,
PVR, ANO8, PRKDC, SFPQ, SYMPK, KMT2D, RAP2B, COPG2, WDTC1, MARS2, PFKFB4, PCYT1A, CAMTA2, JADE3, ZCCHC2, NSMAF, SLC18B1, NCF2, SLC7A11, FAM78B, FAM171A1, ACCS, PICK1, PDPR, POLE2,
TUBGCP4, XRRA1, RYR1, LMNTD2, EHD1, ABCA2, PARD6A, NUP155, PRR12, P2RY11, TTC31, CHM, ARMH3, IQCK, FBXL8, TEPSIN, PWP2, AMPD2, BIRC5, YIF1B, CCDC138, RPA2, DUS2, TTC14, UXS1,
TP53TG5, USP7, SKAP1, SNTB2, HELZ2, RILP, TPCN1, MAPK7, MIIP, GCLC, LENG8, CRAMP1, SEM1, PTPN3, CELSR2, TRIO, FRMD5, DCP1B, CENPBD1P, CLSPN, TMEM260, EPS8L3, PDZD8, DDX39B, CAPN15,
ACLY, ABHD3, EFTUD2, USF3, ZNF558, PRR5-ARHGAP8, CC2D1A, TBCB, TPM1, RAF1, PROM1, MAML3, HSPH1, ATP9B, TIAM1, MUC17, KDM5C, DNMBP
